specification of anterior mesonephric tubule identity
Mus musculus, Gene Ontology annotations

The process in which the tubules of the anterior mesonephros acquire their identity.

Identifier: GO:0072168
Parent terms: is a specification of mesonephric tubule identity; part of anterior mesonephric tubule development
Aspect: biological process
Evidence codes: IMP mutant phenotype

Genes annotated directly (1):
- Osr1 (odd-skipped related transcription factor 1): involved in, IMP PMID:16790474
